Organism: Xenopus laevis
Source: Gene Ontology annotations
Aspect: cellular component
Evidence codes: IEA electronic annotation

Genes annotated directly: part of, IEA (8):
prkar1a.L, prkar1a.S, prkar1b.L, prkar1b.S, prkar2a.L, prkar2a.S, prkar2b.L, prkar2b.S

GO term: cAMP-dependent protein kinase complex
An enzyme complex, composed of regulatory and catalytic subunits, that catalyzes protein phosphorylation. Inactive forms of the enzyme have two regulatory chains and two catalytic chains; activation by cAMP produces two active catalytic monomers and a regulatory dimer.
Identifier: GO:0005952
Synonyms: 3',5' cAMP-dependent protein kinase complex; 3',5'-cAMP-dependent protein kinase complex; adenosine 3',5'-cyclophosphate-dependent protein kinase complex; cyclic AMP-dependent protein kinase complex
Parent terms: is a intracellular protein-containing complex; is a serine/threonine protein kinase complex
